Organism: Homo sapiens
Source: Enrichr library Virus-Host PPI P-HIPSTer 2020
Set type: human proteins that interact, or are predicted to interact, with a virus or viral protein
Resource: http://phipster.org/

Genes (16):
BAG3, ESR1, GRB2, ITGA4, RB1, RBL1, RBL2, SFN, STAT3, VHL, YWHAB, YWHAE, YWHAG, YWHAH, YWHAQ, YWHAZ

Gene set: Human adenovirus D37 penton (gene: L2)
